Transcription factor: MAZ (MYC associated zinc finger protein) (part 2 of 5)
Species: Homo sapiens
Database: TFLink, small- and large-scale evidence

Targets, continued:
VPS33B, RPH3A, ZFP36L2, CARD10, LSM8, METTL27, C14orf180, GNG13, RIC8A, LENG8, ATG10, C17orf75, NDUFA12, TAF9B, ATP6V1E2, SF3B6, DCAF16, SENP6, ANK1, MRPS2, CHAC2, BMPER, BEX3, C9orf43, RBM17,
PSKH1, PCDH1, TXNDC9, PRSS36, CHERP, FAHD2B, TUBA4A, MTSS2, LMBRD2, SLC35B3, ANXA4, H2AC11, GABRA6, ZNF398, ZSWIM4, CD99, TRBV13, TRIM13, AZI2, PIKFYVE, PLXNC1, RCN1, ABCA2, TYMS, ADGRF5,
HDAC3, GALNT2, MLF1, CENPL, MYO3A, PTGDS, FNTA, MASP2, SOX15, FANCB, CCT6B, CLN3, RBM4, ZBED8L, PKHD1L1, METTL2B, TUBB2A, SLC34A1, RPP40, TMEM254, PPP2R5B, PDZD11, PPIL6, PIGX, CYP51A1,
OR6V1, TTC1, SNX32, TRIM3, ADAM28, GAPDH, FIRRM, PRSS46P, ZBTB8A, METTL6, VILL, FBXO38, LRIG3, KCNK10, ADCY1, MISO1, FDX2, TPX2, B3GAT1, LOXL2, MYL3, GAS2L3, PIGS, RFC4, RAB21,
AFG2A, ATP5PD, VAMP2, CHST9, SGSM1, PAPSS2, EXOSC2, IGFALS, STK38L, PRKAG2, PLCD1, CDKN3, STAG1, ANKRD1, HOXD9, IL17RD, POC1B, ACOT6, SNTB1, PAIP2, PIGW, WARS2, BAHD1, UBE2U, KLF13,
PDCD11, GFM2, PLA2G4C, TOP2A, ZFP90, DIRAS1, CACNA1B, ZNF707, CPAMD8, ADAM12, ELF2, CATSPER1, LIG1, IGDCC4, EN1, ADGRL3, DOCK11, DYNLL1, PCMTD1, PAQR9, RELL2, TPD52L1, AGTR1, C19orf53, PRPF8,
GRHL3, BSCL2, XIRP1, PARN, NIN, JRKL, DNAAF11, GRHPR, MRPS28, SEPTIN5, IMMT, SPR, PTPRN2, KLHL28, RXFP4, ZC3H18, OSCAR, MARCHF8, TM7SF3, TG, ZBP1, TMEM14A, ZSCAN10, MCTS1, GNA15,
GTF3A, FAM117A, BBS2, CHTF18, NABP2, PLCG2, KCP, KIF5A, ENG, UTP25, TBK1, GARIN5A, EPS8L1, ZDHHC1, REC114, ABCC12, HYCC1, GNL1, LRRN4CL, ELF1, S100A7A, FKTN, ZNF212, CCDC7, THADA,
DNMT3A, LTA4H, OGT, UAP1, PKD1L2, POLB, TIMM23, PRC1, DDX52, OLFM3, SYTL3, APOBEC3A, LAS1L, NDC1, ZC3H10, GPR35, TBC1D9, IPO9, NFKBIL1, SLC29A1, EVPLL, STAB1, PDE7A, CLDN1, CNTN1,
SAC3D1, TES, CBLB, HSDL2, PLLP, KCNK1, SGIP1, BMP3, SYS1-DBNDD2, NPFFR1, CACNG5, STAT5B, ATP2B4, CDK2AP2, LYN, ANP32E, CST3, FAIM2, RGS22, ELAVL3, PRRG2, FLII, RASIP1, N4BP2L2, STK35,
ZNF724, MAN1B1, PGAM5, KCND2, FAM227B, NCS1, POU4F2, RNF10, ITGB3, TMEM45B, PTPMT1, TMED8, INTS13, DENND1B, IAH1, GNG4, TNFRSF19, CDK11A, MAB21L2, DSP, ARFIP2, MYCBPAP, NUP214, UNC5D, AQP3,
NRM, CCL25, H1-0, PTGES3L, PEX11A, TCTA, ATG9B, SCARA5, GLCE, EXOC1, CSNK1A1, PRIM1, CAPN11, PPP1CC, YKT6, NUDT5, E2F1, TIMM10, C22orf46P, PRRT2, MYO1H, RAPSN, MAGEF1, HOXA13, ZBTB38,
EXOC3L4, HRK, PIGA, GIPC1, PCDHGA10, GPX4, KMT5B, SLC2A1, FHIP1A, SLC25A21, HAL, FIBIN, ESYT3, COX6C, TEDC2, CAMKV, ELOVL7, TCEANC2, NFIC, GPX1, ILF3, MFSD2B, INTU, IRGC, LTA,
TMEM107, PCED1B, FGF1, AP3M2, AFM, SH2B1, PRSS23, LONP1, CPT1C, MKLN1, WBP1L, ENPEP, DLST, WDCP, ZHX3, NADK, MS4A8, H2BC17, TNC, WWC3, RIMKLA, YPEL4, LY6E, HUS1, CARS1,
SIAE, WNK3, KIF18A, GLRB, PIGQ, CDR2, XKR4, GALK2, POLDIP2, SMIM22, TRPV2, ANKRD13B, EGFL6, GPBAR1, HIP1R, DNAH7, GORAB, SIDT1, NEU3, COL9A3, PLEKHF2, KTI12, CLPX, RAB7B, RNF14,
SYK, PLCL1, YIPF3, CDCA7L, NAPA, TMEM267, ZMYND19, GALC, GGT1, UNC13D, TSC22D3, ADAMTS19, IFITM5, HSPA12B, SGK2, GSX1, PDHX, TRMT13, MAN2C1, CCR1, HNRNPH1, GOLGA1, H2BC5, F5, MT-ND1,
GOLGA8A, GDPD2, TRIM24, DNAH1, PRKAA1, XAGE3, UBE2C, FCHSD1, AKIRIN1, LOXHD1, CCDC9, HCK, CNOT4, RNF157, SCP2, WDR54, INSIG1, PRKG2, ZBTB1, S100PBP, RGS7, GTF2H2C, RNF34, MROH5, CDV3,
ZNF197, KNG1, ANO8, LCA5, DMRT2, TFAP2C, SRARP, FGFRL1, CIPC, MITD1, CR1L, ZNF136, PIH1D1, ZDHHC13, FBXO32, PADI2, SPATA2, CTTN, GPT, CEP135, SCAF1, F11, SAE1, WDR93, RBFOX2,
FAM120A, RIMS4, PIK3IP1, EP300, RAET1L, CHCT1, KARS1, GPR160, HERPUD1, C1QL4, SYNDIG1L, DHRS11, LRPPRC, MS4A3, RSRC2, SLC25A36, CEMIP, ZNF428, SLC12A2, ADAMTS20, LIMK1, MTA1, PANK4, DRC7, HIVEP2,
ARHGAP27, CENATAC, BATF2, MAML1, FAM181B, GPR83, AFDN, FOXJ2, TSHZ3, ARPC1B, BAX, FARSB, CHID1, TMEM232, ERGIC1, WDR4, ZP3, PLOD3, CCN3, SYCP2, CDC42, GGN, BUB3, RCSD1, PGM2L1,
TMEM198, HSD11B1L, OSBPL5, METRNL, AK6, DNAJC24, FREM2, SST, BAK1, CFAP97D2, TRIM16L, PRTG, MTMR11, NDC80, PFDN5, MYOM1, NLRC4, RAD51, TEX19, TMCO4, PTGS2, NUP107, GLMN, ASAP3, ZNF770,
PXDNL, SCN10A, GLIS1, GAN, COMMD2, MATR3, SUPT6H, NSMCE1, ZBTB2, SULT6B1, FAM234A, BRPF1, CGN, TACO1, EXOSC5, EZH1, DNAJB12, HEXB, KRT2, RRAGB, DOCK5, POLR1E, POU3F2, CNN1, ECHDC2,
TCL1A, CEP170B, ECE2, EXTL3, IGLV4-69, CEP250, UHRF2, GPR162, FBXO8, SENP1, PRPF4, GLCCI1, ISY1, ZNF555, SMOC1, LOC441493, DRC2, MARCHF7, NINJ1, SSBP4, CTNND2, ENPP5, TDP2, KIF7, FJX1,
TTLL9, LYRM4, ZNF16, SPNS2, SVBP, IP6K3, RC3H2, POLR3G, SARS1, ADAM8, ZNF761, C2CD4A, IZUMO1, CRIP1, SAP25, WDR43, MTTP, SMC3, TRIM29, CRTC2, ANKRD63, RNF214, SH3PXD2B, DNAJC11, DNAJC2,
ARMC6, ANTXR1, ISLR2, GNB2, EPN1, KCTD6, ARHGAP32, ATAD3A, DPF3, ANKLE2, MAGED2, TNFSF15, ZNF655, PNISR, ZNF232, DCP1B, SEPTIN1, GDF6, SLCO2B1, DMTN, PHETA2, METTL15, SLC39A8, ZNF227, FYTTD1,
SLC45A3, ALDH1L2, ATXN1, PAEP, PANK3, BDNF, PMEPA1, ANKUB1, SCARA3, FRRS1, CEACAM1, PLEKHO2, SNRPG, RBM7, NRP1, RSPO1, CROT, TNFRSF11A, GBX1, ACYP2, NBPF3, OCIAD2, FLNB, MCM9, SMKR1,
POLE2, MFHAS1, PPA2, CORO7-PAM16, PML, HIPK1, KCNK2, ZNF511-PRAP1, BBS10, ONECUT2, TLCD5, SRPRA, SBF1, PCDH7, FGF9, AEBP1, DYNLT5, CINP, RPS13, IMMP1L, MRTFB, SIPA1L2, DENR, ZBTB10, NRN1,
LRRC37B, RPS3A, STAC2, CD53, CARINH, BDP1, RNF5, OPN5, C2orf68, PRSS56, MMS19, ZCCHC10, SPRYD4, BDKRB1, ECT2L, AGA, SLC2A11, SLC35F6, NELL1, OVCA2, ABHD17C, INTS5, JTB, CENPP, PPEF2,
SLC35B4, STK11, JSRP1, ATP2B2, WDR38, CDPF1, MRPS18C, SGF29, NQO1, GAB1, AURKB, CC2D1A, VPS4A, TMEM9B, ZFP41, SLC25A15, GSDME, ELAC1, BBIP1, HMOX2, COX14, APEX2, TMEM179, APBA1, IGSF9,
ZNF134, METTL5, ANO3, ANKRD37, HOXC4, PTPN11, CHMP2A, FZD9, USP13, IL34, RAB11B, RANBP2, RHBDL2, ENO3, CHD3, PPP1R3B, CHST12, PPP1R18, ACP6, SEC14L5, TULP4, MCM7, RPTOR, L3MBTL3, AGO1,
C17orf100, SCUBE3, MORN2, NEDD8, CSTPP1, CLASP1, ARL15, CPEB1, LRMDA, SNX25, ZNF546, NOD1, SKA3, BRICD5, GCFC2, CEACAM7, HSPBAP1, OSER1, ESPL1, CHGB, MPZL2, MIF, ODF2, MRM1, IER3,
PYM1, WDR89, CALHM3, GALNT10, RAD9B, APOOL, GREB1L, PHOSPHO1, CD59, TRIM28, TFEB, HMG20B, TBC1D5, SH2D7, ARHGAP23, ZNF571, C2CD5, KICS2, SPSB3, RAB3A, SLC22A23, ZNF32, MAVS, NUP37, ZNF687,
MRPS7, ZNF578, MYPOP, ABTB1, E2F2, PYURF, TMEM78, HS3ST4, ATP6AP1L, RSRP1, PHF14, SLC13A3, NUDT17, COL22A1, CASP4, C1orf21, ICE1, CCDC3, COX7A1, PPM1B, ARHGAP21, NPPB, XKR9, GRB2, GPR20,
TTLL7, NUDT2, KPNA3, CABIN1, GSTCD, TMEM150B, SUSD2, PIK3R1, FMNL1, CTSF, TBCE, PRRX2, NTNG2, EPHA8, COL5A2, PFKFB3, APOA1, MAST3, CDC42EP3, MINDY3, GIGYF1, KIAA1549, CENPW, DCAF1, PHF19,
ADNP, SKIDA1, LPCAT1, RPRM, FAM171B, LAP3, UCKL1, VPS11, ANO4, CLPTM1L, CYP20A1, JMJD6, APOB, TRIM36, HEATR3, IFT27, PRR5L, OPA3, HLA-B, MAGOH, RPL7L1, C10orf90, RFX2, NEIL2, GPBP1L1,
PARP6, C19orf85, KDM2B, TMEM259, VDAC2, ARPIN, ATP6AP2, TNS2, ATP8B3, FLNA, TBC1D8B, PEAK1, CASQ1, ZNF395, ANAPC13, STYK1, TNFRSF10A, SYT14, RHPN1, COLEC11, ALCAM, TRGV1, ABCC4, FDX1, TADA2B,
EPHB2, KCNA3, MED18, SLC2A9, PRUNE1, GNAS, SLC35A3, CYP2D7, SRP9, CFL1, ERLEC1, LCP1, COG1, EPB41L1, GALR2, TOGARAM2, NANOS3, EPDR1, RGS20, PARK7, IL24, FAM135A, PDCL3, RPL38, FBXO31,
SLC2A14, THSD4, UTP11, TM4SF19, CYB561A3, EFTUD2, ZNF85, CDK1, SLC6A12, CFAP43, PIK3C2A, S100P, CFAP20DC, NAMPT, GATAD2B, PPP1R8, TEX261, UNC80, LYRM9, ANGPTL7, PPM1N, EEFSEC, MARCHF2, CA12, SH2B3,
CARMIL2, CPNE3, TJAP1, ACVR2A, FARP1, RUSF1, LMX1B, FXR2, MAEA, IFT52, ECT2, GTF2E2, LRRN4, MYO7A, VSNL1, ST18, MAP3K13, RAVER2, FBXO24, WDR47, IRX4, ZNF438, HDHD5, NEURL3, COG7,
CFLAR, LAMP2, SLC47A1, JAK2, CCK, NUP42, BSG, LAX1, EFNA3, HPDL, CD40, SRPX, GMFB, KCTD19, RPL23A, LLGL1, TLE1, MUC5B, IKBKG, WTIP, FHIP1B, RAF1, STARD4, RSF1, FBLN1,
LEMD3, SLC35E1, TMEM60, CLK3, ID4, CPSF7, TMBIM6, MMP28, TRMT1, KRTAP2-3, ARHGAP24, ZNF324B, NRF1, ZNF70, IFFO2, RETREG3, CCDC80, DCBLD1, CHRNA7, NFE2L1, GALNT11, QRSL1, IGF2BP2, PHC3, MRPS31,
CALR, PHF3, ARL6, PALMD, RAPGEF5, ATAD2B, CASC3, ELL2, FAM229B, PTPN23, IL1RAPL1, CAMK2D, ACP7, ALG11, GALNT7, ARHGEF15, HAUS5, MAN2A2, PIGF, HEPH, POLK, EFNB2, H2AC18, PLXDC2, TMSB15A,
CNTROB, GRIA2, DDIT3, TMC4, LIPT2, SLC39A4, ERI2, TBL1XR1, DNAJC25, PPP6C, BHLHE41, ARHGEF40, LCN8, JARID2, PLEK2, MYOT, WHR1, DSCR8, ITPKB, SCARF2, NDUFAB1, ELOF1, FAM133B, STIMATE, ODF1,
ICE2, CSTF3, INAFM2, MAN1A1, FCGRT, SACK1B, TRIP4, GDF9, ZHX1-C8orf76, FOXD2, RILP, CNOT9, MRPL40, PACC1, GPR156, MTMR14, SIGLEC10, U2AF2, ENC1, ARAP1, HS6ST1, SERPINE1, HSF2, TBL2, CCL3L1,
WSB2, DSCAML1, BATF3, ACTL6A, SPATA20, DLX6, DEPDC7, BTBD10, PRKCQ, NFKBIE, DHX58, ZNF219, SAP30, ZDHHC23, STMND1, MSH6, EXOC4, ZNF277, MSANTD3, BRMS1, ANAPC4, ARID3C, CD27, OR5M10, P2RX4,
NSMCE3, LRP8, INKA2, CXCR5, VASN, POU2F1, SGK1, TMEM167A, H2AC12, TPRG1L, ASB7, MRPL38, TMED5, THOC1, MAGEA4, TRPC1, COG2, IFT140, POP5, CD79A, AKR7A2, BTBD8, MAPK8IP2, PATL2, MSLNL,
KANSL1, TCERG1, CCDC24, NKX2-5, YTHDF3, CNFN, LCT, CCNDBP1, GMNN, UBAC1, ARFGAP3, PRDX4, MBD2, ITPRIPL1, FBXO4, ZNF608, MEI1, FOS, DDHD1, GXYLT2, ZNF396, RAB19, APH1B, NSG2, ATP5PO,
EXO1, CA5A, PRPF38B, MILR1, NFKBIZ, C2CD3, KCNJ8, KIF1C, C11orf98, VAMP1, FANCM, FAM131C, MFAP4, CD72, ARRB1, ZNF426, CIAO1, CFAP410, PSMD13, MOB3A, CFAP77, GRIP2, TUT4, SLC7A3, DEPDC1,
ZBTB35, CDK2AP1, MLLT11, VPS13B, GPR101, ASS1, SLAMF8, SCFD1, TBC1D14, SLC43A2, ZDHHC17, LRRC47, S1PR1, SVIP, FANCD2, TBC1D8, DNAJC8, PHLDA3, ATF7IP2, UXT, PNPLA1, PWWP3A, SLC5A9, MRPS12, KCNH1,
CAPN9, CBLIF, OSBPL9, DONSON, TM4SF1, FKBP5, MAD2L2, PPIC, STIMATE-MUSTN1, XPC, ESCO1, TANK, PDE7B, DDX55, ZNF528, PRRT3, TUBB6, ZFP2, E2F7, ZNF805, ANKRD36B, CCDC106, SSNA1, SLC39A1, MPPE1,
DENND6B, MKI67, HOXC12, CREB3, MED25, ADAMTS16, CLSTN2, CDC6, G3BP1, GTF2H1, FASTKD4, RTN4RL2, SEPHS1, RND1, B9D2, ZFTRAF1, CACNA1H, CYTH2, TEKTL1, OR51D1, ITK, SNX4, RPL19, NDUFS8, CDH6,
OBSCN, TXNL4B, PAPLN, MRGBP, GPR63, KCNN2, C14orf39, UBE2L3, TBX18, IKZF2, RPS27, YME1L1, DKC1, PHTF1, UBA7, ERC1, SCYL3, SPOP, NRBP1, LRCOL1, CLU, FASTKD1, ADORA2A, ATP2B1, C11orf97,
RPL11, EBF4, FUT2, BATF, PIGH, CREB3L1, SEPTIN10, GABBR2, PTPRJ, KCNJ2, PRR19, ARMCX2, UBL3, BICC1, PGCKA1, ARHGEF19, MEST, ZNF670, SMYD1, MATCAP1, SMARCD3, KLF3, IRF8, CNTRL, LMBR1L,
CD83, SLC30A10, ZMYM3, SYT9, SH2D3C, GNPNAT1, STARD10, SH3BP5, PABPC4, UTP20, DNAI3, G6PC1, RFTN1, LRRC37A3, PAFAH1B3, AJUBA, NBPF12, PUM1, DENND4B, BCORL1, FAM47E, AZGP1, C1R, PRR5-ARHGAP8, RHOT1,
ZFP36L1, TMEM139, L3MBTL4, CRNKL1, GRPR, CHKB, CASP14, ARFGEF3, EDA2R, WDR76, RPL26L1, PAX2, CA5B, GALNT9, RNF122, NDUFS5, SLC25A32, TMEM214, CCDC8, GPR153, NUCLEOLIN, EPN2, TAP1, ABCA4, DYNLT2,
NT5C2, ZNF639, TCEAL7, CMTM7, SCN5A, DMC1, SLC8B1, PALB2, ZSCAN9, NPBWR2, TDRP, ZNF711, RBM27, PROM1, CLDN2, PKDCC, LBH, PSTK, SHROOM4, TGFBR1, PCGF6, WDR5B, DGAT2, NEO1, ZC3H11A,
FFAR4, C8orf76, DDX17, CACNA2D2, NPHP3, NOS3, RTF2, TEAD3, POLR2J3, PPP2R5E, KCNMB4, STAT2, ALDH2, SAPCD2, HLA-DQA1, FAH, C20orf203, RNF227, DUSP23, RAB39B, LGALSL, MICOS13, NFIA, PRDM8, SCAMP1,
CD48, PPP1R7, HTR5A, PHF20L1, KLHL18, VPS37B, RRP9, GOT1L1, GLIS2, COX11, TSPAN1, DERL1, GPSM3, IGSF21, RNF180, LSR, PSORS1C1, MORC1, AGO3, ULK1, BMPR2, TVP23B, KHDRBS1, ZNF177, ATOSB,
PTPRE, ZNF35, SACK1D, MSTO1, ZNF462, AP1M2, GPD2, PRDM16, ZFYVE27, KLHL27, GPX7, CILP2, ATF6B, AMDHD1, PTHLH, ANO10, DNAJC3, CPSF3, KCTD21, PTK2, LAIR1, NMNAT3, PHKA2, WRNIP1, ZNF569,
GPHN, H3-3A, SOX1, DDX46, C4orf51, CALM3, PLAG1, TXNIP, PTGES3, FTO, SAR1B, KIF15, SUMO1, MET, LRRC25, TMX1, NR3C2, SYT16, PFN4, MMADHC, MED14, OTUB2, DET1, PARVB, AQR,
RLBP1, ATF5, MCOLN2, BORCS6, OIP5, BTBD3, MAOB, NAT10, RHOT2, ATP2B3, FDXR, MORN5, TCAIM, UNKL, CCNYL1, CD33, ROR2, PCDH10, THEMIS2, ITIH6, VPS28, CPSF2, LZTFL1, VGF, ATN1,
KANK2, SLC7A6OS, GPA33, OTUD1, CHCHD7, TCEAL3, ASIC1, TBCD, FBXO39, SDC1, PLPP3, CLXN, TRNP1, PRAG1, RIOK1, INPP4A, IFIT3, ST7L, MIEN1, ETS2, DHCR24, AUTS2, HPS6, CGA, TFAP4,
ZNF414, GSK3A, ING3, MAST1, DIP2C, SLC7A8, ILDR1, BTN3A3, RNF225, DNAAF4, DIPK2A, SS18L2, SERPINF2, BCL2L12, SVOPL, DGKE, SIX2, STAMBP, SMARCD1, TP53TG5, POLD2, ZNRF3, INTS10, ARL11, RABGAP1L,
CKAP5, ELP3, NIT1, YIPF2, HS3ST2, FAM110A, MBD5, IRF1, PRICKLE4, TKT, TNFRSF8, GEMIN7, DPY19L1, SF3B2, MUS81, NCBP1, MARK2, OPCML, PDIA5, KCNK13, DBF4B, DIAPH3, CHI3L2, CLDN23, H2BC26,
ANOS1, ADCY6, NAGS, GIGYF2, PIN1, BTG3, EGR4, CYP3A5, LYL1, COL6A1, STON2, ST6GALNAC4, AP4B1, ZNF165, ZNF853, CHRD, SNRPC, FKBP3, ANKFN1, FAM43B, SCEL, SEL1L3, FUCA1, SETD4, CDC123,
CPEB2, SAMM50, CCDC163, KCNA4, PAX6, DOCK7, PRCD, MLST8, FAM168A, TMPPE, LYNX1, PEDS1, SAP30L, TPD52, NRGN, LYPD1, NEUROG2, ZNF781, C4orf46, LRCH4, PCSK4, ROBO1, FXR1, OR2AE1, CX3CL1,
ABCD3, CCNJ, GSTA4, NID2, IRAK3, MRAP2, F2, UFM1, LRCH2, CD80, TCF20, ATXN7L3B, BTNL8, SLC30A1, GLA, EGR1, PON2, KCNJ5-AS1, MIB2, LAMB2, VIL1, DTWD1, PNOC, ARL4C, STT3B,
TAFA3, NECTIN1, ARRDC2, KANSL2, VAT1L, MKRN3, TBC1D31, SLC25A44, ODF4, SNX12, TMEM87A, SUSD5, AVPI1, RPRML, FOXF2, RPRD1A, GCC1, MNX1, RAB30, ACTN2, PSMC2, DDX50, MTNR1A, SLC16A7, PTGER4,
TMEM248, SLC33A1, ZNHIT6, SNRNP35, CHIC2, HNRNPUL2, ANKRD60, SRC, WDR59, KCNK7, PRELID3B, MRPS24, ZNF713, GNPDA2, XBP1, TXNDC16, ZXDC, GSTO1, GPRIN2, TAC3, ARHGAP11B, MPC2, CPLX2, LIPC, TMEM67,
CSNK1G1, BCAS3, ZBED5, SNRNP48, TAF4B, CDC42EP4, SLC25A43, MROH7, FGFR1, ELN, CCL16, MEIS1, FBXL19, DNAI4, MED31, VSIG8, BICRA, USP19, PIM3, ANKRD45, SLC68A1, PLCB1, HCFC2, EXO5, PRPF39,
DCAKD, PRR29, SCUBE2, GIT1, FAM107B, TFB1M, TNRC6C, ATP8A2, NBDY, COL1A1, PIMREG, CREM, CDC23, ABHD14B, KLHL9, RADX, RALGAPA2, DKK1, RAB25, SZT2, CCT2, ALG2, THBS4, SERPINB8, AKNAD1,
MKRN1, ANXA7, GNAT2, FOXK1, LACTB, TM2D3, ZC3H12C, PDGFRA, NCR2, C3orf38, QSOX1, CENPU, DUSP12, ATG9A, SPOCK2, UNC5A, PDE6A, RADIL, LRRC24, ARMH1, SDR42E1, ZNF2, EFCAB12, KPNA5, AMOT,
MIIP, ATG4C, TEX13D, GRIN2A, RCE1, TRIM9, MARCHF5, PELI2, TCEAL9, SLC11A2, RARB, TIAM1, PANX1, FBXW5, LONRF3, TMEM169, CPEB3, SEC62, OXR1, APOH, LRRC71, NID1, EXOSC1, DRAP1, SEMA5A,
PDLIM2, B2M, TRAPPC2, CADM4, CAPN7, NDUFV2, CCDC14, AAK1, VEZF1, TPBG, KDF1, CRYL1, CANT1, CYP1A1, PARM1, CACNA1A, SP7, TMEM210, DBX2, KSR2, AGPAT4, MRPL15, HUNK, FOXRED1, SEMA6C,
ABHD3, ALDH7A1, HRH3, BNIP2, UCHL1, CDC37L1, MYO19, PRUNE2, TFRC, ACOX1, WDR90, FLVCR1, PGPEP1L, STK17A, PRKACB, RPL37A, MRPL33, SMS, PRSS33, STK11IP, WDR35, PTGS1, DNAJB2, HMGN3, IPCEF1,
MAML3, DSN1, DHRS7B, MPV17, RASSF2, PTPN6, SPTLC2, NUCKS1, PSPC1, XRCC3, OR10Q1, PTRH2, NT5DC3, RBM24, SUZ12, SPACA5, ATG3, SKAP2, B3GNT4, MFSD2A, UBE4A, CYP24A1, LRRC59, SNX1, DUSP3,
MTRNR2L8, PASK, IFRD1, IQCH, COPG1, LAMA2, SMCO4, IGLV1-47, DRC10, CENPI, CLTB, OR8J3, KBTBD4, CDC42BPG, ACER3, RBPJL, ZNF653, PRKAA2, CFAP46, SOAT2, ELSPBP1, SFTPA1, S100A4, SEM1, TIFA,
FAM20B, PAXBP1, WDR17, RXYLT1, HSPA9, SMARCC2, IPO13, DHX38, CCNB1, PLPP4, MORC2, LRP10, GPR45, KCNA2, GAST, IMPG1, BABAM2, USP18, FBXO16, VRK3, WDR12, AP2A1, LACC1, SV2B, SCO1,
SFTA3, UNK, VTN, TAAR2, ADAMTS15, PUDP, TNFSF13B, DDX53, MBTD1, UBR7, DCUN1D1, EIF5B, RAD21L1, ACSM3, CAB39, RPL35A, RCAN1, CCDC13, PRMT2, SCRN3, ZC3H6, ZNF407, DOP1A, DENND4A, SHLD1,
MARCHF4, BOD1L1, PET117, MEN1, STARD6, HADHB, TRIM32, XPA, SIGIRR, NAGLU, PMF1, ZNF211, EEF1A2, COA5, CHD6, SOX13, TRMT112, CARHSP1, ZBTB48, EIF5A2, FOSL1, HIVEP3, TPST2, OSBPL10, BTLA,
PRR34, JMJD7, ERP44, CNOT12, TMEM131L, PET100, PNMT, SLC27A5, ANK3, NTSR1, NENF, TNFAIP1, EIF3I, DOCK8, TRAJ37, CKAP2, DRC3, PLEC, DGKG, EIF4EBP1, PHGDH, TBC1D2B, SDHD, NR2F2, BMF,
GHR, LRRC52, CUX1, ZNF527, IL12RB1, POU2AF1, CCDC194, ECPAS, TRAIP, HSPA14, CD8A, BCOR, IL32, MNS1, DNASE1L1, NOL10, ANAPC7, CPA4, HERC5, PGPEP1, FAM217A, ROGDI, FSIP2, RNF13, ZSWIM3,
NSA2, THEM4, COMMD5, TUSC2, CUL2, REPS1, ISG15, CDR2L, KCNB2, TMEM222, DENND11, HDAC10, FAM167A, DUSP16, RAB11A, MAP1LC3B, ZNF205, TMEM260, ZEB2, ENTPD8, GZF1, MIA3, SEPTIN2, RABIF, GARIN3,
RUMY1, LGALS8, F12, OPN1LW, ZNF536, YBX1, ATP6V1G2-DDX39B, PDIK1L, TP53INP1, OR1J2, MAMSTR, GLS, DHX8, HAUS4, PRSS12, DMTF1, WDR11, SRP68, HBP1, ST8SIA6, SDHAF1, CCDC178, ASB11, PLCH1, GLDC,
MEF2B, KIF3C, CTDP1, MPP7, ARC, HACE1, PGBD3, HMGCLL1, CDKN2A, ISL1, FOXRED2, ERVK3-1, WDR70, ZNF570, SPMAP2L, SLC25A5, NAGK, ZNF518B, ST3GAL6, MKNK1, MSI2, PUS7, GNA13, HOXD11, LPAR1,
ZNF879, EPCAM, NAP1L5, PHAF1, SLC25A47, LMAN1, EPOP, TOP3A, LNPEP, FGF18, RAB4B, TRAF7, PPFIA2, ZFP82, LRRC27, ACTR6, NNT, HOXA5, MOV10L1, DLD, RAB2B, HELQ, ZBTB44, PGR, GPR3,
RAP1GAP2, MED11, SPRED1, EFHC1, ZNF44, UQCC2, OR1J1, FAHD1, NHSL2, SOCS2, UPF3B, ZFYVE28, UQCC4, PEBP4, AFF1, AFF4, CBX6, OR7D4, RSU1, CYP39A1, ABHD17A, ACOT13, ANKRD40CL, NME6, APH1A,
RDH11, CHIT1, STXBP1, CDC73, ZNF471, MTR, RAD54L, PFDN6, FAHD2A, DAAM1, TMEM217, RPS28, SNURF, PER2, KIAA1328, USP53, AJAP1, EIF2B4, TRGV9, MTPAP, MAP4K4, UHMK1, NAA25, SNX7, TFG,
TNNI3, TRAJ35, PRKAR1A, SRPK3, FANCD2OS, ACOXL, CAND1, VANGL1, FN1, JAK1, SREBF1, ERN1, ZNF26, SIRT4, AHDC1, OASL, FHDC1, HEYL, CARM1, FOXN4, CHCHD2, BRK1, TMEM95, TNXB, PTPN14,
RNF152, SLC15A3, IGKV1D-8, IGFBP7, NFYB, TMEM117, CD300LG, POR, PLCD3, FAM111B, PRSS21, EIF4E, RAD9A, TLDC2, ZBTB12, BPHL, PDXK, USH1C, TRPC4, UBE2D3, TBC1D13, DNAJA1, SERINC2, TTK, CLMB,
CCDC88B, EGR2, COLEC12, PTBP3, C2orf81, EPHX1, TRAM1, ISG20L2, ARPC3, GRN, RAB41, UCK2, NRXN2, DNAJB9, CRYBG1, CCDC38, MYBPC1, RAB3D, MYBL1, NAA10, HOXD12, ABHD16B, XPR1, EDA, REXO2,
WBP2NL, MRPL48, C3orf49, SLC25A25, DPH5, PHETA1, PRRG1, SLC41A1, SPCS1, ZNF526, DYNC2I2, FN3K, UBE2S, SCMH1, ICA1L, KCNJ12, LCAT, SPAAR, HJURP, GET4, IBTK, TCF25, BTAF1, KMT2D, PRDM5,
LYVE1, RAB24, PPP2CB, SYAP1, CKS2, PRDM12, SSMEM1, TRAK2, RNF103, SLC38A11, RASGEF1A, TTC39C, CUEDC2, PBX2, CLNS1A, STAU1, A4GNT, HSD17B8, CDKN1C, CREBZF, UBE2I, ARPC4, PPCDC, METTL2A, WWP2,
TMEM11, SLITRK1, RTN4, STEAP1, ZFAND2B, EGFR, SERPINF1, PINK1, GALNT18, MFAP3L, FCSK, MYB, PARP10, ZMIZ2, MATK, HHIP, ZNF57, KLHL3, SMC1B, INO80, NRN1L, STAT5A, VSTM2A, HLF, ATL3,
TNFRSF18, PHLDB1, CPOX, CYB5R1, IKBKB, ZNF684, GAREM1, SLC35B1, PTRH1, ZNHIT3, SNAPIN, MARVELD3, DHX40, ERBB4, EXOC7, HMGN1, ST3GAL1, LATS2, AASDH, CIITA, PLK5, C8orf88, GATA3, SLC39A14, PRX,
FAM81A, MTHFR, F10, YES1, PRPF3, ADAM9, HEY2, PLXND1, SPTSSA, TLN1, RIIAD1, DIAPH2, PCDHGC5, ZNF706, ZNF503, IL23R, POLR1F, LMO4, TOMM20, FASTK, ANKRD16, COBL, NSD3, AFAP1L1, PPP4C,
TOMM7, SMIM19, DCTN3, SLC6A6, CNPPD1, AGFG2, RANBP3, PTPRH, DHX33, GOLGA8B, STPG1, ZNF674, GTPBP10, SAV1, GPATCH2, DCTPP1, PIGP, TCF7L1, EDN3, ST3GAL5, STOX1, C5AR1, KIT, PSD3, OST4,
EPHA4, DMAC2L, KCNH8, FBXO34, KRTAP6-1, GGA3, ARSJ, RNF215, HEG1, FBXO17, ZRANB3, RIC1, CALCR, WDPCP, AURKA, RXRG, FH, TPMT, METAP2, JPH1, RIN1, COQ8B, ZNF692, RHBDL1, SNX18,
GRAMD1A, CFAP99, SYT7, MRPS11, ZSCAN32, SEMA3B, TSNARE1, SQLE, TPSD1, KLK6, SLC25A39, SMPD2, DHFR2, B3GALT5, CIAO3, HCLS1, TBC1D17, SMYD2, ASPA, SDCCAG8, PREB, NRTN, DMRTA1, R3HDML, KIAA0513,
RHAG, KRTAP10-5, MCFD2, ADAMTS9, RORC, EIF6, TLL1, CAV2, LPAR5, NUDT1, ITPRIP, SELENOI, LY6D, POLR3GL, GLP2R, RNASEH2B, MLH3, BRIX1, CA11, DAP3, SPHK2, PIP5K1A, CHIC1, ADAP1, LBX2,
NEK7, ACER2, ATP6V1G2, GUCD1, ARSB, SNRPE, ZNF564, ABCB5, ZNF79, HCCS, TMEM50B, CSPG4, MPPED1, THAP7, HNRNPR, GTF3C6, ADGRB2, MYCT1, AMZ2, SH3BP4, PIPOX, LTK, CYP4F22, MYH11, LINGO1,
OR10AD1, GPSM2, IFITM1, CDHR4, FBXO9, DDX1, ARAP2, DBN1, UBE4B, C7orf25, ANKRD13A, PKN3, PBXIP1, SNTG2, CHAF1B, MAFK, HOMER1, STAT1, BBLN, CDK5RAP2, RPL14, SLF2, SPATS1, FHL1, SIGLEC11,
SLC38A12, TMEM120A, ZBED11, LRRFIP1, PRIM2, GSAP, PLIN5, CCT8, XXYLT1, PRPSAP2, MARS1, NAALAD2, RBM10, BCL2L2, CCDC28B, THAP4, NDUFB8, NUBPL, SEPTIN4, SLC35E3, SPACA6, LSAMP, UBE2K, SPRY4, ARSG,
CTSZ, ACTA2, RAET1G, ZNF585B, WDFY4, ELOVL1, LANCL3, MYL4, VASH2, RFX3, ARRDC1, ARHGEF10, LCORL, ELMO3, UBAC2, TROAP, REPS2, FAF2, NBR1, KCND3, CDC50A, GP1BB, MCM5, PODXL, NDUFA5,
DHCR7, SAFB2, C1RL, JAG1, ALDH1A1, MAJIN, MRPS30, TPRX1, C22orf15, HNF1A, POLR1B, TPM3, GTPBP3, PSMA4, AP1S1, FOXP4, TP53BP1, CD22, PARL, MYOCD, MAGOHB, OSGEPL1, ZDHHC5, DCDC2, PDE2A,
PRICKLE3, ARMCX1, MOGS, RASSF9, NRG1, BHLHA9, FUCA2, ABCB10, ZNF845, SEC23IP, APMAP, SCD, PROK2, TEX46, MTM1, TTLL6, AMIGO3, KLF7, CKS1B, CLTA, BCS1L, MRTFA, MTMR7, DUS2, TEX53,
ELFN2, KRT7, SNF8, AOPEP, JADE1, LRP4, DYNLL2, ODC1, OR2J2, BET1, RAB11FIP3, NDUFS1, SNW1, GGCX, FMN1, HES7, HIGD1A, SMTNL2, CDKN1B, KIAA0930, KRABD5, CLDN15, PBX3, MICAL3, DCK,
EMC6, TCEAL4, ZNF619, NME5, SNAP29, IFT122, RHOQ, ABRAXAS1, FOXL1, MED15, CHURC1-FNTB, HOMER2, SERPINC1, THSD1, GRID1, SMIM10, SLC26A9, ZNF585A, MAGEC2, CARD11, PPP3R1, C1orf87, ZNF311, CCNQ, TOMM6,
KIAA1586, LETM1, WFDC1, ROCK2, CFAP68, POLR2J2, CCNB2, GSK3B, IMMP2L, CHRM4, SLC25A26, ITPRIPL2, POLA2, DERA, ITGAV, TXNDC17, TMED9, TRAV8-1, DCBLD2, VPS45, R3HDM1, MBD4, RAB36, RCAN3, MAD1L1,
SELENOP, GRM3, TRAPPC12, FZD1, ZNF280C, TSC1, PTK6, CYP2S1, PLA2G5, SHB, ECI2, ZNF510, ACCS, TKFC, TMEM47, SLC49A4, CMTM4, SOCS7, GJA5, SNRNP40, IGFBP3, SLC44A1, DDAH2, CXCL6, NUDT9,
C1QTNF2, RPL27A, NHLRC4, WWTR1, NSD2, CHLSN, LMTK2, SETD1A, CHPT1, ANO5, SLC2A12, SIRPA, WDR36, FEM1B, KDM2A, ZNF343, OTX1, STK25, GOLGA6L9, ATP1A3, TEKT2, DNAAF5, LNX1, PLA2G2E, GATD3B,
SPCS3, ZNF652, TAOK2, DIPK1A, CFAP418, RARS1, PMPCA, ERAL1, PPM1E, ZFP3, CSKMT, FAM120AOS, TMEM178A, AGPAT3, IFI27, EPSTI1, TRPM6, UROD, RFPL3S, IFI30, HCN2, ZNF239, PPP2R5A, FAM174C, ANAPC15,
CYP2E1, RTEL1-TNFRSF6B, ETV1, CD300A, C19orf84, AP1S3, EID2, FAXC, GH1, SHISAL1, ST6GALNAC1, ARHGEF37, MRM2, RMND1, BEST1, ERICH1, POLR2I, CREG2, P4HB, RNPEP, GLOD4, SSPOP, USP2, E2F6, GMEB2,
CAMK1, ZNF502, ZC3H12A, DCP1A, PABIR3, NUP54, BEST3, STRC, MSC, TUBB2B, FSTL1, SHF, RITA1, IGSF8, FBXO45, BMAL1, LRFN4, BEX4, CEBPD, RARA, LMF1, NDUFS6, PRSS8, S100A14, CYBRD1,
FAT1, CDK5R2, BTBD2, FOXP1, SYDE1, IRF9, DOK1, SNX24, WDR75, CCDC9B, WDR81, EDC3, JUN, GLIS3, TIPIN, LRRC8E, GAL3ST4, BCL9L, KIF22, ICMT, ACAT2, RTN4R, ITGA2B, GPS1, JRK,
ANKRD18A, SLC37A2, EEF1AKMT1, IKZF3, CRACDL, ZDHHC9, ISOC2, EYA2, NOTCH3, DNAH9, ANKRD11, LIN52, NBPF11, PCDH17, PHAX, ACACB, CAD, TPCN1, ARL6IP6, CALR3, DRG1, CT45A1, THAP1, PXYLP1, UBE2A,
RIMBP2, IFT57, ACTN3, GDA, MRPS26, ASF1A, DNAH10, ATRAID, BAZ2A, SLC39A10, TRIM65, ZFC3H1, RAB42, SYDE2, CENPN, MELTF, ANKRD49, ZNF691, BCDIN3D, ANGPTL8, MACROD1, TAC1, GDF7, PPP4R1, PLA2G3,
CCDC181, TRAPPC1, NDUFA9, HUWE1, TRO, MRC2, TMEM154, HECA, CTSK, OTOA, DDX6, SNAPC3, CHRDL2, CEACAM3, GRIK4, SLC1A4, ADAP2, DLGAP1, BCAR3, MTG2, ZNF439, RNPS1, LENG1, MRPL41, SLC6A14,
TTLL8, KMT2E, ZDHHC7, GYPC, GCLC, FAM216A, VPS33A, BIN3, PRPSAP1, CYP4F8, MXRA7, PTPN18, STPG2, CERKL, RAB17, PNPLA2, GADD45A, GMIP, NUDT15, HERC6, RNF19A, NOM1, C1orf56, VIPR1, TARBP1,
MINDY1, SLC27A1, MAP3K20, ANKDD1A, CAMKK1, TBCEL, SEC14L3, ART4, DCTN6, RPS25, CHRNA9, ZNF69, FIG4, POLR2L, MEGF8, ZNF622, NUP50, SNRPA1, PPME1, STARD13, FBXL8, DAB1, MMP25, NFASC, EED,
MTREX, RASA1, FAM149B1, SUMF2, SNAPC4, TMEM165, CNPY4, DPP4, MMP15, TMTC4, PRM3, FOXF1, CCDC146, HS2ST1, SYNC, ARB2A, GCNT3, CDK9, WBP4, DIMT1, DGKH, IZUMO4, ERFL, CITED1, CD79B,
TMEM126B, PLEKHG4, HMGCS2, SIRT7, GALNT15, ATP5MF, ABCA7, ABCG2, FAM131B, RAC3, TSSC4, NR1D2, NLE1, TSPAN3, GFER, GPATCH8, CASKIN2, TMEM229A, GAR1, HOXC5, NANOS1, WDR64, TBC1D30, APRT, DERPC,
SAMD5, TCERG1L, KLHDC4, TMEM216, ZNF575, GRIP1, DPYSL5, HIGD2A, MISFA, TRAJ7, GDI2, SELENOH, TZMP1, MED10, CFAP141, ATOH8, FSD1L, SPTB, EIF2S1, TRAM1L1, DRAM1, NOPCHAP1, DYRK3, DYNLT2B, BCL11A
